# orofacial cleft 8

Organism: Drosophila melanogaster
Source: Alliance of Genome Resources disease annotations
Evidence codes: IEA electronic annotation

An orofacial cleft that has material basis in heterozygous mutation in the TP63 gene on chromosome 3q28.

Associated genes (1):
- p53 (p53): implicated via orthology, IEA based on TP63 (Hsa)

Identifier: DOID:0080401
Parent terms: is a orofacial cleft
